Childhood Anaplastic Large Cell Lymphoma
Homo sapiens, Harmonizome dataset DisGeNET Gene-Disease Associations

Link: https://www.disgenet.org/browser/0/1/0/C1332942
Set type: disease
Association: gene-disease associations curated from genetic association studies
Measurement: genetic association by data aggregation from genome-wide association and other genetic association studies

Genes (127):
- ACVRL1 (activin A receptor like type 1)
- AKT1 (AKT serine/threonine kinase 1)
- ALK (ALK receptor tyrosine kinase)
- ANPEP (alanyl aminopeptidase, membrane)
- ATIC (5-aminoimidazole-4-carboxamide ribonucleotide formyltransferase/IMP cyclohydrolase)
- BATF3 (basic leucine zipper ATF-like transcription factor 3)
- BCL10 (BCL10 immune signaling adaptor)
- BCL2 (BCL2 apoptosis regulator)
- BCL2L11 (BCL2 like 11)
- BCL3 (BCL3 transcription coactivator)
- BIRC2 (baculoviral IAP repeat containing 2)
- BIRC3 (baculoviral IAP repeat containing 3)
- BRAF (B-Raf proto-oncogene, serine/threonine kinase)
- BSG (basigin (Ok blood group))
- CALM2 (calmodulin 2)
- CAPG (capping actin protein, gelsolin like)
- CCL11 (C-C motif chemokine ligand 11)
- CCL5 (C-C motif chemokine ligand 5)
- CCND1 (cyclin D1)
- CCR3 (C-C motif chemokine receptor 3)
- CCR8 (C-C motif chemokine receptor 8)
- CD274 (CD274 molecule)
- CD46 (CD46 molecule)
- CDK6 (cyclin dependent kinase 6)
- CDKN1A (cyclin dependent kinase inhibitor 1A)
- CDKN1B (cyclin dependent kinase inhibitor 1B)
- CDKN2A (cyclin dependent kinase inhibitor 2A)
- CDKN2B (cyclin dependent kinase inhibitor 2B)
- CEBPB (CCAAT enhancer binding protein beta)
- CFLAR (CASP8 and FADD like apoptosis regulator)
- CIB1 (calcium and integrin binding 1)
- CKAP4 (cytoskeleton associated protein 4)
- CLIP1 (CAP-Gly domain containing linker protein 1)
- CLU (clusterin)
- COIL (coilin)
- COL15A1 (collagen type XV alpha 1 chain)
- CSF1R (colony stimulating factor 1 receptor)
- CTNNB1 (catenin beta 1)
- CXCR3 (C-X-C motif chemokine receptor 3)
- DPP4 (dipeptidyl peptidase 4)
- DUSP22 (dual specificity phosphatase 22)
- EBI3 (Epstein-Barr virus induced 3)
- EGFR (epidermal growth factor receptor)
- ETFA (electron transfer flavoprotein subunit alpha)
- ETS1 (ETS proto-oncogene 1, transcription factor)
- EZH2 (enhancer of zeste 2 polycomb repressive complex 2 subunit)
- FAS (Fas cell surface death receptor)
- FLT3 (fms related receptor tyrosine kinase 3)
- FOS (Fos proto-oncogene, AP-1 transcription factor subunit)
- FOSB (FosB proto-oncogene, AP-1 transcription factor subunit)
- FOXO3 (forkhead box O3)
- GRB2 (growth factor receptor bound protein 2)
- HRNR (hornerin)
- IFNG (interferon gamma)
- IGF1 (insulin like growth factor 1)
- IGH (immunoglobulin heavy locus)
- IL10 (interleukin 10)
- IL17A (interleukin 17A)
- IL18R1 (interleukin 18 receptor 1)
- IL1R1 (interleukin 1 receptor type 1)
- IL22 (interleukin 22)
- IL2RA (interleukin 2 receptor subunit alpha)
- IL5 (interleukin 5)
- INSR (insulin receptor)
- IRF4 (interferon regulatory factor 4)
- ISG20 (interferon stimulated exonuclease gene 20)
- JAK3 (Janus kinase 3)
- JUN (Jun proto-oncogene, AP-1 transcription factor subunit)
- JUNB (JunB proto-oncogene, AP-1 transcription factor subunit)
- JUND (JunD proto-oncogene, AP-1 transcription factor subunit)
- KIT (KIT proto-oncogene, receptor tyrosine kinase)
- KRT20 (keratin 20)
- LGALS1 (galectin 1)
- MAGEH1 (MAGE family member H1)
- MAPK14 (mitogen-activated protein kinase 14)
- MAPK3 (mitogen-activated protein kinase 3)
- MAPK8 (mitogen-activated protein kinase 8)
- MCC (MCC regulator of Wnt signaling pathway)
- MCL1 (MCL1 apoptosis regulator, BCL2 family member)
- MS4A1 (membrane spanning 4-domains A1)
- MSN (moesin)
- MUC1 (mucin 1, cell surface associated)
- MYC (MYC proto-oncogene, bHLH transcription factor)
- MYH9 (myosin heavy chain 9)
- NCAM1 (neural cell adhesion molecule 1)
- NFATC1 (nuclear factor of activated T cells 1)
- NOS1 (nitric oxide synthase 1)
- NOS2 (nitric oxide synthase 2)
- NPM1 (nucleophosmin 1)
- NR0B2 (nuclear receptor subfamily 0 group B member 2)
- NRP1 (neuropilin 1)
- NTRK1 (neurotrophic receptor tyrosine kinase 1)
- PAEP (progestagen associated endometrial protein)
- PDCD1 (programmed cell death 1)
- PDCD1LG2 (programmed cell death 1 ligand 2)
- PDGFRA (platelet derived growth factor receptor alpha)
- PDLIM2 (PDZ and LIM domain 2)
- PDLIM7 (PDZ and LIM domain 7)
- PKM (pyruvate kinase M1/2)
- PTBP1 (polypyrimidine tract binding protein 1)
- PTK2B (protein tyrosine kinase 2 beta)
- PTPN6 (protein tyrosine phosphatase non-receptor type 6)
- RAG1 (recombination activating 1)
- RAG2 (recombination activating 2)
- RPE65 (retinoid isomerohydrolase RPE65)
- RPTN (repetin)
- S100A10 (S100 calcium binding protein A10)
- SERPINA1 (serpin family A member 1)
- SLC12A9 (solute carrier family 12 member 9)
- SLPI (secretory leukocyte peptidase inhibitor)
- SOAT1 (sterol O-acyltransferase 1)
- SOCS3 (suppressor of cytokine signaling 3)
- ST6GAL1 (ST6 beta-galactoside alpha-2,6-sialyltransferase 1)
- STAT1 (signal transducer and activator of transcription 1)
- STAT3 (signal transducer and activator of transcription 3)
- TCHHL1 (trichohyalin like 1)
- TFG (trafficking from ER to golgi regulator)
- TIMP1 (TIMP metallopeptidase inhibitor 1)
- TNF (tumor necrosis factor)
- TNFRSF8 (TNF receptor superfamily member 8)
- TP53 (tumor protein p53)
- TP63 (tumor protein p63)
- TPM3 (tropomyosin 3)
- TRAF1 (TNF receptor associated factor 1)
- UVRAG (UV radiation resistance associated)
- WDR48 (WD repeat domain 48)
- YY1 (YY1 transcription factor)
